Sarcoma, Epithelioid
Homo sapiens, Enrichr library DisGeNET

Set type: genes associated with a disease
Resource: https://www.disgenet.org

Genes (42):
- ALDH1A1 (aldehyde dehydrogenase 1 family member A1)
- ARID1A (AT-rich interaction domain 1A)
- CAPZB (capping actin protein of muscle Z-line subunit beta)
- CCND1 (cyclin D1)
- CD109 (CD109 molecule)
- CD34 (CD34 molecule)
- CIC (capicua transcriptional repressor)
- CSF2 (colony stimulating factor 2)
- EGFR (epidermal growth factor receptor)
- EWSR1 (EWS RNA binding protein 1)
- EZH2 (enhancer of zeste 2 polycomb repressive complex 2 subunit)
- FAS (Fas cell surface death receptor)
- FASLG (Fas ligand)
- FN1 (fibronectin 1)
- FXYD5 (FXYD domain containing ion transport regulator 5)
- GPC3 (glypican 3)
- GSTP1 (glutathione S-transferase pi 1)
- HDAC9 (histone deacetylase 9)
- IFNG (interferon gamma)
- IL2 (interleukin 2)
- MAML3 (mastermind like transcriptional coactivator 3)
- MCL1 (MCL1 apoptosis regulator, BCL2 family member)
- MIB1 (MIB E3 ubiquitin protein ligase 1)
- MIR193A (microRNA 193a)
- MIR206 (microRNA 206)
- MIR671 (microRNA 671)
- MKI67 (marker of proliferation Ki-67)
- NF1 (neurofibromin 1)
- PAX3 (paired box 3)
- PIK3CA (phosphatidylinositol-4,5-bisphosphate 3-kinase catalytic subunit alpha)
- PRAME (PRAME nuclear receptor transcriptional regulator)
- PTEN (phosphatase and tensin homolog)
- REN (renin)
- RIMS2 (regulating synaptic membrane exocytosis 2)
- SMARCA1 (SNF2 related chromatin remodeling ATPase 1)
- SMARCA4 (SWI/SNF related BAF chromatin remodeling complex subunit ATPase 4)
- SMARCB1 (SWI/SNF related BAF chromatin remodeling complex subunit B1)
- SOX2 (SRY-box transcription factor 2)
- TCHP (trichoplein keratin filament binding)
- TNF (tumor necrosis factor)
- TP53 (tumor protein p53)
- VIM (vimentin)
